Dimercaprol
Homo sapiens, Harmonizome dataset CTD Gene-Chemical Interactions

Link: http://ctdbase.org/detail.go?type=chem&acc=D004112
Set type: chemical
Association: gene-chemical associations by manual literature curation
Measurement: association by literature curation

Genes (12):
TXNRD1, RPTOR, ALAD, NOS2, KEAP1, NQO1, IKBKB, MTOR, SLC2A4, TYR, INS, RPS6KB1
